PMC6594773-aaw4640 Table S1.xlsx-R109K Up list-Gene ID
Homo sapiens, Enrichr library Rummagene signatures

Study: PMC6594773
Set type: gene sets mined from supplementary tables of open-access papers
Resource: https://rummagene.com/

Labelled up (384):
ABCC8, ABHD17C, ACOT4, ADAM22, ADAMTSL3, ADAP2, ADCY1, ADCY2, ADD2, ADGRG4, ADGRL4, ADRA2B, AFF3, AKAIN1, ANO1, ANTXR2, AP3B2, APBA1, ARFGEF3, ARHGAP20, ARHGAP33, ARHGAP44, ARHGEF39, ARRB2, ASIC2,
ASRGL1, ATRNL1, BARX2, BBOF1, BCL2, BCL2L11, BHLHE23, BMP6, BMPER, BRINP2, C1QL2, C1QL4, CA2, CACNA1B, CACNA1C, CACNA1E, CAMK2B, CAMK2N2, CARMIL2, CBLN2, CCDC175, CCDC74A, CCDC74B, CCDC85A, CCKBR,
CCND3, CCNE1, CCNF, CCNO, CD34, CD83, CDC20B, CDKN1B, CDKN2D, CENPP, CFAP210, CFAP58, CFAP77, CGAS, CHRNA3, CHST2, CHST8, CITED1, CMPK2, CNKSR2, COBLL1, COL15A1, COLEC12, CPEB3, CRTAC1,
CTNND2, CUX2, CYP46A1, DBX2, DCK, DCLRE1C, DGCR6, DGCR6L, DGKH, DKK2, DLGAP1, DMRT1, DNAJC6, DOCK8, DRD5, DSCAML1, DUSP7, EBF2, EBF4, EDARADD, EGFR, EMX1, EPB41L4B, EPHA6, EPOP,
ERBB4, ETV4, EVA1C, EYA2, FAM184A, FAM221A, FAM222A, FBXL7, FGD6, FGF4, FGF5, FGFR3, FLRT1, FLT4, FOXA3, FOXO1, FZD10, FZD8, GABBR2, GABRD, GABRG3, GALR1, GAS1, GCH1, GFI1,
GFRA3, GJD3, GLUD1, GLUD2, GNAL, GNAO1, GPC3, GPR26, GPR3, GPR4, GRAMD1C, GRHL1, GRIK3, GRIN3A, GRK4, GRM8, GSC, GSG1L, HAND2, HCN4, HES6, HEY1, HHIP, HMX2, HOXA13,
HOXA4, HRK, HS3ST4, HS6ST3, HUNK, IGDCC3, IGFBP4, IGFBPL1, IL22RA1, INPP5D, INSYN1, IRX4, ITGA11, ITPKA, ITPRID2, JAG2, KCNA4, KCNC4, KCNG3, KCNIP1, KCNK1, KCNK10, KCNK13, KCNQ2, KCNQ3,
KCTD19, KCTD8, KHDRBS3, KLF17, KLHL11, KLHL21, KRT33A, LAMP3, LEF1, LGI2, LGR5, LHFPL3, LHX2, LHX3, LMO2, LRP2, LRRC26, LRRC36, LRRC45, LRRC46, LRRC56, LRRC63, LRRC75A, MAL2, MAN1C1,
MAP3K5, MAP6, MAP6D1, MAP7, MAPK8IP2, MARK1, MATCAP2, MBOAT1, MCUB, ME3, MED12L, MESP1, MFHAS1, MMP15, MNS1, MPP2, MPPED1, MTURN, MYB, NATD1, NAV2, NECAB1, NECAB2, NELL1, NEURL1B,
NEUROD2, NFKBIB, NGFR, NHERF1, NKAIN2, NKD2, NKX1-1, NOS1, NOS1AP, NOTUM, NR4A2, NR4A3, NT5E, NT5M, NTRK2, OGFRL1, OLFM1, ONECUT1, ONECUT2, OSR2, OSTF1, OTUD1, OVOL2, P2RY1, PARM1,
PCDH1, PCDH11X, PCDH11Y, PDLIM3, PDX1, PDZRN3, PEG10, PGBD5, PGM5, PINLYP, PITPNC1, PITX3, PLCL2, PLEKHH3, PLXNC1, POLH, POU4F3, PPM1L, PPP1R1B, PREX2, PRRG4, PTF1A, PTGER3, PTPRN2, QRICH2,
RAC3, RAD9B, RAMP2, RASEF, RASGRP1, RASL11A, RBFOX1, RBFOX3, RBP4, RCOR2, REEP1, RET, RGCC, RHEBL1, RHOBTB2, RHOU, RIMKLA, RIMS4, RNF144B, RNF148, ROR2, RORB, RPP25, RPRML, RRM2,
RTBDN, RTN4RL1, SAC3D1, SBK1, SCIN, SCRT1, SGCG, SGSM1, SH3GL2, SH3GL3, SHISA3, SHISA6, SHISA7, SHISAL2B, SIGLEC10, SIGLEC11, SIGLEC16, SIRT2, SIX2, SKIDA1, SKOR2, SKP2, SLC16A10, SLC24A4, SLC27A6,
SLC37A2, SLC47A1, SLC47A2, SLC5A8, SLIT1, SMIM13, SMOC1, SORCS1, SOX18, SP6, SRSF12, ST7, ST8SIA2, STMND1, STOX1, STXBP5L, SYK, SYT10, SYT2, SYT5, SYT9, TAL1, TCEANC2, TCF19, TGFA,
TIGD3, TM6SF1, TMEM132E, TMEM179, TMEM201, TMEM40, TP73, TRIM7, TRPC3, TSPAN33, TTC9, TTPA, TUBG1, TUBG2, UBE2QL1, UBE2S, UGT8, ULK2, UNCX, USP49, VASH2, VIPR2, VSTM2A, VWA5B2, VWC2,
WNK4, WNT2, WRAP73, WT1, ZBTB8B, ZDHHC22, ZDHHC23, ZNF704, ZNRF2
